Organism: Homo sapiens
Source: miEAA, miRPathDB GO Biological process mature

microRNAs (1):
- hsa-miR-223-3p

microRNA set: dendrite arborization
